# endothelial cell chemotaxis (GO:0035767)

Organism: Rattus norvegicus
Source: miEAA, GO Annotations indirect mature

microRNAs (6):
- rno-miR-150-5p
- rno-miR-29b-3p
- rno-miR-141-3p
- rno-miR-290
- rno-miR-203a-3p
- rno-miR-29a-3p
